Organism: Homo sapiens
Source: Enrichr library DisGeNET
Set type: genes associated with a disease
Resource: https://www.disgenet.org

Genes (277):
ABO, ACADSB, ACE, ACE2, ACKR3, ACSM1, ACSM3, ADA, ADD1, ADIPOQ, ADM, ADORA1, ADORA2A, ADRA1A, ADRA1B, ADRA2B, ADRB1, ADRB2, ADRB3, AGT, AGTR1, AGTR2, ALB, ALDH2, ALOX12,
ANGPT2, APEX1, APLN, APLNR, APOB, APOE, APOL1, ASIC5, ATF1, ATM, ATP1A1, ATP1B1, ATP2B1, ATP2B2, ATP2B3, AVPR1A, BDKRB1, BDKRB2, BGN, BRS3, BSND, C4BPA, C4BPB, CACNA1C, CACNA1D,
CALCA, CALCRL, CALM2, CALM3, CAMK1D, CAPN10, CAT, CCL2, CHGA, CHST3, CLCNKB, CRAT, CRP, CTF1, CUL3, CXCR6, CYBA, CYP11B1, CYP11B2, CYP17A1, CYP2C9, CYP3A5, CYP4A11, CYP4F2, CYP4F3,
DBH, DECR1, DNM2, DNTT, DRD1, EBP, ECE1, ECE2, EDN1, EDN2, EDNRA, ELN, EMILIN1, ENO1, ERAP1, ERAP2, FABP3, FBN1, FKBP1B, FSHR, FTO, GATA5, GCGR, GCK, GDF15,
GIT1, GJA5, GNAI2, GNAS, GNB3, GPR42, GPX1, GPX3, GPX4, GRK4, GSTK1, GSTM1, GSTM2, GSTT1, GUCA2B, HAP1, HBHR, HGF, HLA-A, HLA-B, HLA-DPB1, HLA-DRB1, HLA-DRB3, HMGCR, HMOX1,
HP, HPGDS, HSD11B2, HSD17B6, HSD3B1, HSD3B2, HSPA1B, HSPA1L, HSPA4, HTR2A, IGF1, IGF1R, IL6, INPPL1, INS, INSR, IRS1, ISYNA1, KCNA3, KCNH2, KCNJ5, KIR2DS5, KL, KLK1, KLKB1,
KNG1, KYNU, LDLR, LEP, LEPR, LGALS3, LPA, LPAR1, LPAR2, LPCAT3, LPL, LSS, LTA, MEX3C, MIR126, MIR510, MIR518C, MIR590, MMP9, MPO, MTHFR, MTR, MYLK, NEDD4L, NEFH,
NFYA, NFYB, NLRP3, NLRP6, NOS1, NOS2, NOS3, NOX1, NOX5, NPPA, NPR1, NPR2, NPR3, NPY, NR3C1, NR3C2, NR4A3, OLR1, OR10A4, OSR1, P2RY2, PCSK1, PGR-AS1, PLG, PNMT,
POMC, PPARG, PPARGC1A, PTGER2, PTGFR, PTGIS, PTH, PTK2B, PTPN1, PTPRD, RAMP1, RAPGEF5, REN, RENBP, RGS2, RGS5, RNASE2, RNLS, RNU1-4, ROCK2, S100A12, S100A6, SCNN1A, SELE, SELP,
SERPINC1, SERPINE1, SGK1, SLC12A1, SLC12A3, SLC22A12, SLC33A1, SLC3A1, SLC6A18, SLC7A1, SLC8A1, SLC9A1, SLC9B2, SLC9C1, SLCO6A1, SNX1, SOD3, SPP1, SSTR4, ST8SIA4, STAT3, STK24, STK39, SULT1A1, SYNE1,
TEAD1, TESC, TFPI2, TGFB1, TGFBR2, TH, TMEM38A, TNF, TNFRSF1B, TNFRSF4, TRHR, TRPC3, TRPV6, TSC1, TXN, TXNRD1, UMOD, UTS2, VDR, VEGFA, VKORC1, VPS51, WNK1, WNK4, XYLT2,
ZNF148, ZNF410

Set: Essential Hypertension
